Organism: Escherichia coli K-12
Source: Gene Ontology annotations
Aspect: biological process
Evidence codes: IBA biological aspect of ancestor; IDA direct assay; IEA electronic annotation; IMP mutant phenotype

Genes annotated directly (9):
- rutB (ureidoacrylate amidohydrolase): acts upstream of or within, IMP PMID:16540542
- rutC (3-aminoacrylate deaminase): acts upstream of or within, IMP PMID:16540542
- rutA (pyrimidine monooxygenase RutA): acts upstream of or within, IMP PMID:16540542
- preT (dihydropyrimidine dehydrogenase (NAD(+)) subunit PreT): involved in, IDA PMID:21169495
- rutD (putative aminoacrylate hydrolase RutD): acts upstream of or within, IMP PMID:16540542
- rutE (putative malonic semialdehyde reductase): acts upstream of or within, IMP PMID:16540542
- hyuA (phenylhydantoinase): involved in, IEA
- preA (dihydropyrimidine dehydrogenase (NAD(+)) subunit PreA): involved in, IDA PMID:21169495
- rutF (FMN reductase RutF): acts upstream of or within, IMP PMID:16540542 | involved in, IBA

Further genes annotated to more specific terms (3):
- rutG (pyrimidine:H(+) symporter)
- ydfG (3-hydroxy acid dehydrogenase YdfG)
- codA (cytosine/isoguanine deaminase)

GO term: pyrimidine nucleobase catabolic process
The chemical reactions and pathways resulting in the breakdown of pyrimidine nucleobases, 1,3-diazine, organic nitrogenous bases.
Identifier: GO:0006208
Synonyms: pyrimidine base breakdown; pyrimidine base catabolic process; pyrimidine base catabolism; pyrimidine base degradation
Parent terms: is a pyrimidine nucleobase metabolic process; is a nucleobase catabolic process; is a pyrimidine-containing compound catabolic process
Child terms with annotated genes: cytosine catabolic process (1); thymine catabolic process (3); uracil catabolic process (10)
